# MP:0003420 delayed intramembranous bone ossification

Organism: Mus musculus
Source: Enrichr library MGI Mammalian Phenotype 2017
Set type: genes associated with a phenotype

Genes (16):
- Amer1 (APC membrane recruitment 1)
- Pex2 (peroxisomal biogenesis factor 2)
- Fgf18 (fibroblast growth factor 18)
- Sik3 (SIK family kinase 3)
- Flnb (filamin, beta)
- Alkbh1 (alkB homolog 1, histone H2A dioxygenase)
- Tmem107 (transmembrane protein 107)
- Runx2 (runt related transcription factor 2)
- Sp3 (trans-acting transcription factor 3)
- Fuz (fuzzy planar cell polarity protein)
- Nipbl (NIPBL cohesin loading factor)
- Thra (thyroid hormone receptor alpha)
- Pkd1 (polycystin 1, transient receptor potential channel interacting)
- Stag1 (STAG1 cohesin complex component)
- Gja1 (gap junction protein, alpha 1)
- Ehmt1 (euchromatic histone methyltransferase 1)
